t lymphocytopenia
Homo sapiens, Harmonizome dataset HPO Gene-Disease Associations

An abnormally low count of T cells. (Human Phenotype Ontology, HP_0005403)

Link: http://compbio.charite.de/hpoweb/showterm?id=HP:0005403
Set type: phenotype
Association: gene-phenotype associations by mapping disease genes to disease phenotypes
Measurement: association by data aggregation

Genes (15):
ACP5, RAG1, IL7R, CD247, EPG5, WIPF1, IL2RA, MAGT1, RAG2, ATM, NBN, IL2RG, PTPRC, DNMT3B, CD8A
